Organism: Caenorhabditis elegans
Source: WormBase anatomy annotations
Further genes annotated only to more specific terms: 482

Genes expressed here: enriched, WBPaper00061651 (69):
ahr-1, ast-1, atln-2, B0563.5, B0563.6, B0563.7, blos-2, C08D8.7, C15C8.5, C44B11.6, C50F7.5, cah-6, cest-19, cfap-36, clik-3, cpg-24, cri-1, dhs-17, dmd-10, exc-9, F07H5.3, F14D7.4, F32B4.5, F35B12.10, F40B5.2,
F42C5.9, F45E1.1, F54F12.2, gcy-35, gtl-2, H43I07.4, K05F1.6, K10D6.4, kcnl-2, kynu-1, linc-11, ncs-1, nlp-20, nrde-4, nssp-76, pept-3, R07B1.11, R07E4.1, rnp-9, ser-6, sod-5, srab-14, T05C1.2, T09B9.5, T14B1.1,
T23F2.3, T26C5.4, tbx-2, tkr-3, tpan-1, tsp-7, tts-2, twk-17, twk-26, unc-54, unc-86, W05B5.1, W05G11.8, Y17D7B.4, Y51H7C.3, Y59C2A.2, Y66C5A.1, Y97E10C.1, ZK353.10

Structure: ALN
Neuron class of two neurons with cell bodies situated in the lumbar ganglion, send processes anteriorly, which eventually enter the nerve ring; they also have posteriorly directed processes that run into the tailspike.
Identifier: WBbt:0006851
Parent terms: is a cholinergic neuron
Child terms with annotated genes: ALNR (346); ALNL (514)
